Transcription factor: IRF7 (interferon regulatory factor 7)
Species: Homo sapiens
Database: DoRothEA, low-confidence levels D and E
Confidence scale: A (highest, curated) to E (lowest, predicted from motifs or co-expression)

Confidence D, positive mode of regulation (12):
- ATF4 (activating transcription factor 4)
- CCL5 (C-C motif chemokine ligand 5)
- CD80 (CD80 molecule)
- CXCL10 (C-X-C motif chemokine ligand 10)
- IFNA1 (interferon alpha 1)
- IFNA13 (interferon alpha 13)
- IFNA2 (interferon alpha 2)
- IFNB1 (interferon beta 1)
- IFNL1 (interferon lambda 1)
- IFNL2 (interferon lambda 2)
- IFNL3 (interferon lambda 3)
- NR1H4 (nuclear receptor subfamily 1 group H member 4)
